Organism: Homo sapiens
Source: Harmonizome dataset JASPAR Predicted Human Transcription Factor Targets 2025
Set type: transcription factor
Association: target gene-transcription factor associations predicted using known transcription factor binding site motifs
Measurement: association by computational motif search

Genes (1045):
H4C15, H2BC4, H3C7, H2AC11, KLF18, GYPE, OR4M2B, ERC1, MTMR2, BPNT1, PELI2, BRMS1L, CAVIN4, TTR, ANGPTL3, RAD52, SLCO1B1, OR8J3, PIK3C2G, OR4A16, GMNC, GTSF1, ADH7, GABRA2, NOAZFP,
ETNK1, TOX4, POU6F2, DSPP, MAP3K19, CLEC1B, RAB33B, OR4F17, FSHB, VAPB, TRMU, PYROXD1, ZNF396, IL3RA, SLC34A2, KBTBD2, KLB, NR2F2, CPB2, CPAMD8, OR51L1, ARL14, TARS2, ZNF83, BTG4,
OR6C3, SPMIP7, MAP1LC3B2, PCDHA2, NRP2, SCG2, KRTAP9-3, ABCA10, CKAP4, CRB1, ITFG1, IL33R, IL18R1, SLC38A3, AGR3, TMPRSS15, UFL1, ZNF76, TMEM207, A4GNT, GBP4, SLC22A5, TEX50, FLRT2, DIO2,
RNF138, ARHGEF10, PRPSAP2, ZSWIM8, TMEM225, TNPO1, DYRK1A, CAPN1, ANKRD37, NECAP1, NBEAL1, SH3YL1, TRIM64, METTL14, FPGT-TNNI3K, GLMN, KCNMB3, SH3RF2, ARHGAP15, OR5H1, NOPCHAP1, RIOK3, MMRN1, CTSV, ECM2,
OR2AP1, ZNF345, CDC73, RANBP3L, SPDYA, CFAP206, STX19, GABRP, AREG, PTPRQ, CLDN10, MAPRE2, ZSCAN5B, OR5B3, OR2T6, LRRC2, CD1C, CLRN3, SSBP1, CWC22, SLC39A13-AS1, LIPI, ABCA9, BUB1B-PAK6, MSGN1,
ZNF2, AKAP17A, CXXC1, ACLY, OR14J1, SPX, OR52N4, RPN2, MIER3, TTC39C, SPAG11A, MRNIP, IMPG1, PACRGL, ADAMTS14, OR6N1, UPRT, SDHA, CCDC127, AKR1C1, SYCP2L, SMPD2, OR4M1, OR56B1, TNIP3,
TRIM51, TPD52L1, TLR3, ACOD1, TPRG1, SPRY3, KRTAP19-4, PMPCB, AADACL2, GULP1, POLR1A, PTCD3, PLA1A, DPPA3, UGT2A3, GDF10, CYP4A22, IFNA7, SPATA31D1, RAD50, RNASE13, PBOV1, CALD1, OR9I1, MAGOHB,
IFNA16, GNG11, KRTAP19-1, CDC42SE2, NUTM2G, DHRS11, ZSCAN9, MALRD1, CSN1S1, MPP4, TMEM35A, MRPL15, GJA9, HNRNPC, TESPA1, PCDHGA10, EIF2S3B, ARL13A, TM9SF4, OR56B4, TRIM77, TMEM141, AKR1C8, ASB5, UNC5B,
TRPM8, PLN, TRIM6-TRIM34, ARPP19, RCAN3, LMNTD1, PDS5B, APOBEC1, VDAC2, RNF146, IFIT2, ZNF18, SPATA18, IGIP, IL20RB, SMC5, NEU3, CA3, FAM229B, SLC2A2, HTN1, ACMSD, RSPH9, SRRM1, PYDC2,
TMEM139, GLYAT, SHLD2, AWAT1, SMIM10, GZF1, DPF3, UBE2E3, FTSJ1, PLPP6, SMR3A, MAGEB5, S100B, FBF1, IFNA21, FSIP1, PCDHAC1, PLGLB1, CUL4A, WDR12, OR1C1, RPL4, MTFP1, ADGRF1, KRTAP19-7,
CRYAB, MACC1, SOX4, FRS2, BCHE, SPATA31D4, SPATA31D3, SUGCT, ACTR5, CUL1, EXOC6B, BICRAL, OR1B1, SSBP3, INSL4, CASP12, KIF16B, SLC35G2, CDKAL1, APCS, SKA1, FYB2, PCDHB16, CFAP74, MRPS35,
ZNF790, VN1R2, PCDHB7, SELENOI, TIRAP, VTA1, SUMO4, UNC13B, TNNI1, GLYATL3, TUBG2, IL13RA2, P2RY12, OR4D9, IGFL2, FAM110B, NPRL3, AMPD2, ZNF333, CADPS2, PLPPR2, TAF13, ATP2C1, FGL2, GYPB,
PDCD6IP, TMPRSS11A, PSMA4, CD200R1, TMPRSS11D, AGXT2, CYP7A1, PCDHA8, GABPA, CD99, ZNF750, PAICS, CCDC175, CR2, GLRX5, HLA-DQB2, ASF1A, FABP9, SMC4, COMMD3-BMI1, TAAR1, SNX12, SLC13A1, F13B, FMO1,
SLC25A27, CYP39A1, MYH1, KLHDC1, ABCB1, TAS2R4, PMEL, ZMIZ2, KRTAP25-1, PGAP4, LEFTY1, BAZ2B, OR6C2, RIMBP2, ASDURF, OR2C3, IGBP1, FKBP1C, NPIPB3, NPIPB4, FGG, OAZ3, THSD1, OR4K1, TCAIM,
RMDN2, MYBL1, DDX60, DDX19B, AARS1, SPMIP11, SPTA1, USP25, CFH, TAF1, ADAM20, WDR36, KCNH5, MBIP, ART3, C8A, CCL23, LACTB, TRIM39-RPP21, ETV3L, BMP15, EXOSC9, SIRPG, IL19, PGLYRP2,
DSG4, TINAGL1, NKIRAS2, KRTAP13-1, TRMT10A, MTTP, COL28A1, ATP6V1F, DCBLD1, OR1N2, CDRT4, DEFB109B, SNX25, HKDC1, LIMS1, ELK4, MYH8, CCR5, CDK14, APOL3, HEPH, ENDOD1, NOX4, CDK12, FLG,
ALDH1A1, NUP210L, FGB, EHHADH, PPP1R9A, SEPSECS, OPN1SW, LIFR, ARMCX3, ERICH2, PPY, SULT1E1, MMP26, ZSWIM2, SLC14A2, ZNF514, RBMY1D, OR56A4, ADAM18, SOX7, RFX1, RASA2, KLF7, TMEM123, KYNU,
PRR15, DLC1, OR2T5, OR2T33, TRPC5OS, IL36RN, AMELX, PSG8, RGSL1, WDR72, NFATC2, CD84, SH3BP4, PDE4D, SMCHD1, OR10C1, COL6A5, TEX47, ICAM4, WDR87, MRPS33, PPP1R2C, ODAD4, RFLNB, APBB1IP,
S100PBP, SLC5A12, DDX52, GALNT3, FETUB, TUT1, ASIC2, PTCHD4, WDR26, KLHL28, GGA2, TTC17, KRTAP9-1, TMPRSS11F, GOLGA8B, IFT56, FASTKD3, MRAP2, NFAT5, SLC39A10, OR4E2, LGALS12, LCA5, TNMD, SERPINB8,
UGT2B15, OR51A4, LUM, NDUFS1, ZFAND2B, TRIM49D2, AP4S1, GANC, IST1, ERLN, PCDHGB7, CD1E, NEDD4, DDI2, IRAG2, IRAK1BP1, TTC5, OR4C13, NOX1, ANKRD44, SIAE, OR2AG1, RPL21, CYBRD1, TMPRSS11E,
NR5A2, OR4A47, EFCAB11, CDH18, TDP1, PPP1R3C, SPTSSA, SLC22A1, OR51I2, SNRNP70, SEMA3A, HNRNPA1L2, OR4E1, FAABTP, ZNF112, ALG9, RPIA, DEFB114, EIF2AK3, ZBTB38, RAB3C, RGS1, TRIM13, VPS39, DNAAF10,
ACSM6, CCL18, OR6C6, RSPH14, RAB36, GARIN1A, GLB1L3, SAMD7, CEACAM21, PPP1R36, COMMD3, RTCB, TMEM94, CSPG5, DSCAM, TAS2R50, ANKS4B, GTF3C5, PCDHA13, CFLAR, FBXO4, OR4C3, H2AC19, TNP1, SLCO1B3,
GEMIN2, SELENOP, BLOC1S6, RSPO1, PPDPFL, VCX3B, OR2D3, OR5B12, SPAST, FDCSP, SWT1, ACTN2, HIVEP2, PLA2G4A, CMKLR2, HSPA4L, EMC1, CHGB, ATP5PB, INSL5, GALP, TSNAX, KLHL32, TMC5, OBI1,
YOD1, CYLC1, TMEM45A, SLC13A2, EXOSC5, LRRC53, NBPF12, GRXCR2, ACCSL, MYT1L, ASIC5, ZCCHC18, SLITRK2, MPZ, DDX18, UTS2R, SERPINE3, KLRK1, USP20, PCDHA9, HOATZ, PTAR1, ASB14, ZGRF1, INTS7,
JCHAIN, DTL, NDUFA9, CYTIP, AKAP3, TUBAL3, LMBRD1, GCG, RIOK2, TDO2, PCYOX1, HSD3B2, GRB7, LIN37, CENATAC, GPBP1L1, ATP1A4, AFF3, SERPINI2, PSKH2, IFNA1, IFNG, SOD3, CYB5B, PARPBP,
NUP37, PATJ, FAM151B, RHOF, TRO, PCDHB9, HEATR3, SLC25A18, ANAPC15, SERPINA6, CMTM3, SGMS2, IL18, PCDHA4, H2AC4, DNAJC5B, LRP3, DYNC2H1, TEKT3, FBXO34, PTGER2, ZNF24, CHIC1, MC2R, LPA,
SKA2, TCL1A, ITIH2, SLC7A13, LRRC19, HECTD2, CD300E, HDAC6, OR10A4, BLVRB, EEF1AKMT4-ECE2, USP11, OR8B8, FABP4, PNKD, ASB11, H3C13, AGO3, ZNF286A, HBS1L, ARHGAP31, OR10G4, MAPKAPK2, ZNF892, NACA2,
OR10A5, DEGS1, SLC38A1, MPC1L, THEMIS, OR2T3, NF1, TMEM126A, LMCD1, ANXA13, CSNK2B, CXCL10, PRDM9, TFAP2B, OR2A7, ICOS, GRM3, CLNK, TCERG1, DLG1, MYRIP, SENP8, HOMER2, ENAM, SCEL,
GARIN6, OR56A5, PCSK1, KERA, TECTB, FBXW10, LPL, SLC30A9, EIF1AX, KIAA0232, KIF1B, NEO1, OR5T2, H2BC15, OR4D1, IFIT3, ITGB6, BMPER, SLC1A4, VCF1, FBXO40, PCDHB8, LURAP1L, POC1B-GALNT4, USP53,
ANKS1A, TAF11, NMBR, TTPAL, GNAT3, VEPH1, ZNF678, CEP41, TCEAL1, OR2G3, KRT10, TLR8, ZC2HC1B, NIP7, RRH, SREK1IP1, HCCS, COPS5, ZFP91, IFT122, IRF1, NEK7, OR5AR1, ADGRE3, ASB15,
PCDHGA1, PRP4K, RIN1, ZBTB3, NBDY, MOB1A, TMEM167B, OR5AS1, C1QTNF7, SLTM, FGF12, TCP11L1, OR4S2, CDC37L1, MRPL54, ARL14EPL, TAFA2, DEFB113, GRPR, TRHDE, PCDH7, TMEM169, ANKRD12, LTV1, MACROD2,
MRPL40, C4BPB, BBX, BCL2A1, CLIP4, IFNA4, IFNA10, IFNA17, SERTM1, GUCY2F, HNRNPM, CHORDC1, SELE, OR4C15, PRAMEF26, ARHGAP11A, RNF180, AFG1L, CHMP7, MCM7, TPRA1, MTMR11, TTC36, ARMCX2, XRN2,
CAMKMT, EHF, PREPL, OR8A1, PLEKHB1, TAS2R20, ST8SIA1, ATF3, CALHM6, FCGR3B, GJB3, PYDC5, PDE12, TRIM64C, FCRL5, PHKG2, COXFA4, OR8K1, CCDC126, SLC60A2, TUBB, SERPINA9, DRC8, PIK3CG, FMC1-LUC7L2,
SECISBP2, DMAP1, PARP8, TENT2, RUBCN, TAF7, CSTL1, COPS3, MGAT4C, IGSF9, TTC1, TRNT1, IL5RA, TMEM63C, LYZ, TFIP11, TYW1B, NCOR1, SLC18A1, KLF9, ZBTB35, LRRC17, CD101, COPB1, ARMC1,
PCDHB5, GAR1, UGT3A1, NEXN, AKAP4, MRPS27, LIPF, DGUOK, CEP162, RGS21, MYOCD, HLA-B, TCHH, SPATA17, COL10A1, CLDN8, ELMO2, FAM185A, ALG2, SEC61B, UBE2U, PREX2, PP2D1, ATP6V0D2, KIAA0408,
VN1R5, ALDH3A2, USP47, PPIL1, DIS3, MRAS, S100A9, P2RY10, TAS2R7, PLEKHA8, BEX4, RPL38, ARL8B, DYNC2LI1, CHEK2, PPIAL4E, BPY2C, RBM7, TRIM8, RBMXL2, GRID2, BRIX1, SLCO1B3-SLCO1B7, EPGN, TYRO3,
OR2L8, ADCY1, WDPCP, UTP25, PCDHGA9, RFPL4AL1, RFPL4A, A1CF, COQ8B, TMEM225B, OR8J1, TRIM26, PTPN22, LMOD3, GPRC6A, USP45, ALDH1L1, ADO, SENP6, DYDC2, PCDHGB1, GTPBP8, LRRC9, SSR3, STX8,
FAM221A, CFAP52, ZNF227, MAN2A2, CHD9, LARS2, SNX27, VSTM2A, ADAMTS6, IRF9, PSMD14, FKTN, MGA, NPHP1, GLIPR1L2, UTP4, PBDC1, CPNE8, SCGN, IGSF1, FRRS1, HOOK2, AMY2B, PCDHGA3, DTHD1,
CSNK2A2IP, LYVE1, TCEAL6, RAB32, OVCH2, TRIM72, NME9, NECTIN3, DDX50, DEPDC7, ZNF620, ZNF619, CASP8, HPRT1, ARHGEF7, ATP6V1G2, EPX, MSANTD3, PIBF1, IFNA8, TFEC, GBP2, OR2T11, SLC6A13, IBSP,
TNFSF10, MPP7, HIGD2B, BBS4, RMDN3, ARL4A, SENP1, HTR5A, RBM47, PDCD2, C1QB, ADGRL2, IL18RAP, BNIP3L, ZNF662, CDK7, LRRC70, OR2T10, HEXIM2, SBK3, LYRM7, OR4K2, TIGIT, UBR3, ENTHD1,
ABCG1, BSPRY, NLRP2, SOX30, VIPAS39, ABCB11, DUSP18, ACY1, PRR16, CDH19, ANO3, CNTLN, DAND5, SCN2A, TFPI, FAM20B, ERI1, DNAH11, BLTP1, FGF13, DLX6, TMED10, OTULIN-DT, ZC3HC1, DROSHA,
DHRS7, ARHGEF33, ATP7A, PGK1, SH3BGRL, COL4A2, DERA, PIGG, ZNF721, COL5A2, SLC31A2, NOC3L, QDPR, SLC22A6, CLPB, WWP1, CCDC7, MFSD11, MCU, PCDHA11

Set: HMBOX1
homeobox containing 1.  (NCBI Entrez Gene Database, 79618)
Link: https://ncbi.nlm.nih.gov/gene/79618
